# protein N-acetylglucosaminyltransferase complex

Organism: Gallus gallus
Source: Gene Ontology annotations
Aspect: cellular component
Evidence codes: IEA electronic annotation

A protein complex capable of protein N-acetylglucosaminyltransferase activity, the addition of nucleotide-activated sugars onto the polypeptide according to reaction: UDP-N-acetyl-D-glucosamine + protein = UDP + 4-N-(N-acetyl-D-glucosaminyl)-protein. The complex has different compositions in different species: In mammals it is often a homotrimer, in bacteria a heterotetramer of 2 different subunits.

Genes annotated directly (1):
- OGT (O-linked N-acetylglucosamine (GlcNAc) transferase): part of, IEA

Identifier: GO:0017122
Synonyms: O-GlcNAc transferase complex; UDP-N-acetylglucosamine-peptide N-acetylglucosaminyltransferase
Parent terms: is a intracellular protein-containing complex; is a transferase complex
